GO term: negative regulation of lipoprotein transport
Species: Homo sapiens
Database: Gene Ontology annotations
Description: Any process that stops, prevents or reduces the frequency, rate or extent of lipoprotein transport.
Identifier: GO:0140076
Parent terms: is a negative regulation of protein transport; is a regulation of lipoprotein transport
Regulates: negatively regulates lipoprotein transport
Aspect: biological process
Evidence codes: IDA direct assay

Genes annotated directly (2):
- MIR128-1 (microRNA 128-1): involved in, IDA PMID:26501192
- MIR148A (microRNA 148a): involved in, IDA PMID:26501192
